Creb3l2 (cAMP responsive element binding protein 3-like 2)
Mus musculus, DoRothEA, low-confidence levels D and E

Confidence scale: A (highest, curated) to E (lowest, predicted from motifs or co-expression)

Confidence E, positive mode of regulation (748):
1810055G02Rik, 4933430I17Rik, 5730455P16Rik, Aarsd1, Abhd14b, Abhd2, Abl1, Acadm, Acap3, Acbd3, Ackr5, Acr, Acta2, Actb, Actn1, Actn4, Acvr1, Adamtsl3, Adcy9, Adgra3, Aebp1, Afap1, Ak1, Akap12, Akr1a1,
Alcam, Aldh18a1, Aldh1a1, Aldh1a3, Aldh1a7, Aldh1l2, Amotl1, Ampd2, Angptl8, Ank3, Ankrd1, Ankrd13d, Ankrd26, Ano6, Ano9, Antxr1, Anxa5, Anxa6, Aoc3, Ap2b1, Apbb1, Apbb2, Aplp2, Aqp6, Arcn1,
Arf4, Arhgap6, Arhgef10, Arhgef10l, Arhgef3, Arih1, Arl1, Arl13b, Arl3, Armc6, Armcx3, Arnt, Arsg, Arsj, Asap2, Asap3, Ascc3, Asphd1, Ass1, Atp11a, Atp13a1, Atp1a1, Atp2a2, Atp6ap2, Atp8b2,
Atpaf2, Atrn, Atxn7, Axl, B3galnt2, B4galt2, Bace1, Bbs7, Bcl11a, Bcor, Bend3, Bicd1, Bid, Bloc1s1, Bltp3b, Bmal2, Bnip3l, Bnip5, Bpnt2, Brd9, Brix1, Brsk2, Btbd7, Btg3, C1ra,
C1rb, C1s1, C1s2, Ca13, Cables1, Cadm1, Cald1, Calhm2, Calu, Cap1, Cbs, Cc2d1a, Ccdc30, Ccdc9, Cckbr, Ccr6, Cd44, Cd63, Cdc27, Cdc50a, Cdh11, Cdk14, Cdk17, Cdkl1, Cdkn2d,
Cdr2, Celsr1, Celsr3, Cfap276, Cfap90, Cfap97, Chadl, Chd4, Chl1, Chsy1, Ckm, Ckmt2, Clcc1, Clic4, Clmp, Cnksr3, Cnn3, Cntn1, Cog5, Col12a1, Col18a1, Col1a2, Col20a1, Col4a1, Colec12,
Copa, Copb1, Copb2, Copg1, Cops7a, Cpe, Cpq, Cpt1c, Crisp2, Csgalnact2, Csmd1, Ctbp2, Cthrc1, Ctnna1, Ctnna2, Ctsz, Cuedc2, Cxcl16, Cyp2c55, Cyp7b1, Cyria, Dclk3, Dclre1b, Dctpp1, Ddah1,
Ddx18, Ddx42, Ddx52, Ddx59, Ddx6, Derl3, Dgki, Dhcr7, Dlc1, Dmd, Dnaaf5, Dnah3, Dnajb9, Dnajc1, Dnajc3, Dner, Dnm1l, Dock10, Dock6, Dok6, Dok7, Dph5, Dym, Dynlt3, Ecd,
Eef1d, Eeig2, Efemp1, Ehbp1, Eif2ak3, Eif2ak4, Elapor1, Elp6, Emid1, Emilin1, Eml1, Enah, Enho, Enkur, Enox1, Enpep, Epb41l3, Erc1, Erf, Erlec1, Esyt2, Ext1, Extl2, Fam107b, Fam114a1,
Fam120a, Fam174c, Fam193b, Fam217b, Fam3c, Fam78a, Fam90a1a, Fam90a1b, Farp1, Fasn, Fastk, Fat1, Fbf1, Fbn1, Fbxo32, Fgf14, Fgf2, Fgfr1, Fgl2, Ficd, Fkbp10, Fkbp11, Fkbp14, Fkbp7, Flywch1,
Fmod, Fn1, Fndc3a, Fndc3b, Fndc7, Foxc1, Foxh1, Foxo1, Foxp3, Fra10ac1, Fstl1, Ftsj1, Fzr1, Gadd45g, Galnt10, Ganab, Gas7, Gask1a, Gdi2, Gem, Gemin5, Gemin8, Get4, Gfpt1, Ggact,
Gid4, Gkn1, Glg1, Glipr1, Glis3, Glrx5, Gm57858, Gmps, Gna12, Gnb1, Gng12, Gnl3, Golga5, Golm2, Gp5, Gpm6b, Gpr107, Gprasp3, Gprc5a, Gria1, Grip2, Guk1, H2bw2, Hacd3, Hars2,
Heph, Hif3a, Hnrnpa0, Hnrnpf, Hnrnpk, Hnrnpr, Hook1, Hspa13, Hspb6, Hspg2, Htr6, Hycc1, Ido2, Ift52, Igf2bp1, Igf2bp3, Igfbp2, Il34, Inf2, Inhba, Iqgap2, Irag1, Irak4, Isg20, Isoc2a,
Isoc2b, Itga9, Itgb1, Itgb3, Itgbl1, Itpripl1, Jam3, Jmjd6, Jph1, Jpt2, Kank1, Kazn, Kcnh4, Kcnj2, Kctd10, Kctd20, Kdelr1, Kdelr2, Kdelr3, Kif2a, Ksr1, Lamc1, Larp1b, Lats2, Layn,
Lhfpl2, Lig3, Lima1, Lims1, Lingo3, Lman1, Lox, Lpar1, Lpcat2, Lpin2, Lrp6, Lrrc56, Ltbp1, Ltbp2, Lysmd3, Mafg, Maged1, Mageh1, Magt1, Man1a2, Man2a1, Map4, Map7, Mapre1, Matn4,
Mbnl2, Mbtps1, Mcam, Mcrs1, Mctp2, Me3, Mesd, Mettl21a, Mettl23, Mfn2, Mical2, Mical3, Mid1, Mlip, Mlkl, Mmp2, Mmp21, Mnt, Morf4l2, Mpg, Mpzl1, Mrpl15, Mrpl3, Msn, Mta1,
Mtf2, Mtmr12, Muc5b, Mvk, Mxd1, Myadm, Myh10, Myh9, Mylk, Myo1d, Mzb1, Naaladl2, Nap1l5, Nav1, Nav2, Ncln, Ndel1, Necap2, Nek6, Nfyb, Nkx2-2, Nme2, Nop56, Notch2, Npas1,
Nppa, Npr3, Nptx2, Nras, Nrg2, Nrp1, Nrp2, Nt5dc3, Nt5e, Nucb2, Nucks1, Oaf, Odc1, Ogfr, Olfm2, Olfml3, Oplah, Osgin1, Paics, Pappa, Parvb, Parvg, Pbrm1, Pcdhb17, Pcdhb19,
Pcdhb3, Pcdhb5, Pcdhb7, Pcdhb9, Pcdhga3, Pcdhga4, Pcsk7, Pde4b, Pdia3, Pdia4, Pdia5, Pdlim3, Pdlim4, Pdlim5, Pdpn, Per3, Pfn2, Pgap1, Pgk1, Pgm3, Pgr, Pgrmc1, Phf20, Phkg1, Pi4ka,
Picalm, Piezo1, Piezo2, Pigk, Pitpnm1, Pja2, Pkd1l2, Pkd2, Pla2g6, Plcb2, Plcb4, Plod2, Plpp5, Pls3, Plscr4, Pltp, Pmp22, Pmpca, Poglut2, Poglut3, Pou3f1, Ppa1, Ppa2, Ppat, Ppfia4,
Ppib, Ppp1r13b, Ppp1r9a, Ppt1, Prdm5, Prdx4, Prickle3, Prkar1a, Prkce, Prnp, Prps1, Prps1l3, Prps2, Prr29, Prrc1, Prune2, Psd3, Ptgds, Ptgfrn, Ptk6, Ptpa, Ptpn3, Ptrh1, Pxdn, Qrfp,
Qtman, Rab23, Rab31, Rab40b, Rab6a, Rad54l, Rai14, Ramp2, Rap1b, Rapgef3, Rassf8, Rbms1, Rbmy, Reck, Reep3, Reln, Rexo1, Rexo2, Rfc4, Rhbdd1, Rhbdd3, Rhcg, Ribc2, Rida, Ripk4,
Ripor3, Rmp64, Rnf121, Rpp25l, Rrbp1, Rsph10b, Rsu1, Rybp, S100a14, Samd4, Sap25, Scarb2, Scn5a, Sdc2, Sec22b, Sec23a, Sec24a, Sec24d, Sec31a, Sec63, Selenos, Septin11, Septin2, Septin9, Serpina5,
Sertad2, Sfi1, Sfxn2, Sgce, Sgta, Sgtb, Sh3bp1, Sh3bp4, Sh3bp5, Sh3rf1, Shroom3, Sigirr, Sin3b, Six4, Slamf8, Slc12a8, Slc16a1, Slc16a2, Slc17a2, Slc25a10, Slc25a31, Slc26a5, Slc2a10, Slc30a7, Slc33a1,
Slc38a5, Slc39a11, Slc39a14, Slc39a7, Slc39a8, Slc41a2, Slc43a1, Slc45a2, Slc46a3, Slc4a2, Slc6a15, Slco4a1, Smc1b, Smim12, Smim14, Snx5, Snx9, Spag9, Sparc, Spata13, Spcs2, Spred2, Srm, Srp19, Srpra,
Sspn, Ssr1, Ssr3, St3gal1, St3gal3, Stk33, Stt3a, Stxbp2, Sycp2, Syne1, Synj2, Syt11, Sytl2, Tbc1d24, Tbx1, Tcea3, Tcerg1, Tcf12, Tcf7, Tcl1b1, Tcl1b2, Tcl1b3, Tcl1b4, Tcl1b5, Tdrd1,
Tdrd9, Tert, Tesk2, Tet2, Tex30, Tfg, Tgfb1, Tgfb2, Tgfbr1, Thbs2, Tigd5, Timm10b, Timp2, Tll2, Tm9sf3, Tmc8, Tmco4, Tmed10, Tmed7, Tmem18, Tmem184a, Tmem214, Tmem248, Tmem263, Tmem39a,
Tmem40, Tmem50a, Tmem9, Tmem98, Tnc, Tns3, Top1, Tor1a, Tpm4, Tradd, Tram1, Trappc9, Trim7, Trmt2a, Trmt44, Trpm2, Trps1, Tsc22d2, Ttc16, Ttc17, Ttyh1, Tuba1c, Twsg1, Txndc15, Txndc5,
Ubr1, Uggt2, Unc119, Uqcr11, Uso1, Usp11, Usp12, Usp14, Usp3, Usp43, Ust, Utp11, Uts2, Vasn, Vasp, Vcan, Vcl, Vdac2, Vgll3, Vim, Vipas39, Vps13d, Vwa2, Wdr1, Wdr43,
Wdr7, Wdr81, Wfs1, Wipf1, Wls, Wwtr1, Yap1, Yipf2, Yipf6, Zbtb11, Zbtb38, Zc3h11a, Zcchc7, Zdhhc9, Zeb1, Zeb2, Zfp536, Zfp580, Zfp609, Zfp612, Zfyve21, Zfyve28, Zik1
